FAM83D
Homo sapiens, miEAA, NPInter mature

microRNAs (29):
- hsa-miR-486-3p
- hsa-miR-489-3p
- hsa-miR-130b-3p
- hsa-miR-323b-3p
- hsa-miR-301a-3p
- hsa-miR-495-3p
- hsa-miR-1183
- hsa-miR-142-3p
- hsa-miR-655-3p
- hsa-miR-4255
- hsa-miR-1283
- hsa-miR-200b-3p
- hsa-miR-3136-5p
- hsa-miR-19a-3p
- hsa-miR-130a-3p
- hsa-miR-96-3p
- hsa-miR-4269
- hsa-miR-619-3p
- hsa-miR-187-3p
- hsa-miR-200c-3p
- hsa-miR-454-3p
- hsa-miR-429
- hsa-miR-3149
- hsa-miR-616-3p
- hsa-miR-19b-1-5p
- hsa-miR-301b-3p
- hsa-miR-493-3p
- hsa-miR-497-3p
- hsa-miR-649
